cellular response to tumor necrosis factor
Rattus norvegicus, Gene Ontology annotations

Any process that results in a change in state or activity of a cell (in terms of movement, secretion, enzyme production, gene expression, etc.) as a result of a tumor necrosis factor stimulus.

Identifier: GO:0071356
Synonyms: cellular response to TNF
Parent terms: is a response to tumor necrosis factor; is a cellular response to cytokine stimulus
Child terms with annotated genes: tumor necrosis factor-mediated signaling pathway (57)
Aspect: biological process
Evidence codes: IDA direct assay; IEA electronic annotation; IEP expression pattern; IMP mutant phenotype; ISO sequence orthology; ISS sequence or structural similarity

Genes annotated directly (95):
- Hamp (hepcidin antimicrobial peptide): involved in, IEP PMID:23506423
- Fos (Fos proto-oncogene, AP-1 transcription factor subunit): involved in, IEP PMID:23110133
- Optn (optineurin): involved in, IEP PMID:28776281
- Birc3 (baculoviral IAP repeat-containing 3): acts upstream of or within, ISO | involved in, IEA
- Abcc2 (ATP binding cassette subfamily C member 2): involved in, IEP PMID:20702406
- Snrnp70 (small nuclear ribonucleoprotein U1 subunit 70): involved in, IEP PMID:10022522
- Hes1 (hes family bHLH transcription factor 1): involved in, IEP PMID:23589286
- Col1a1 (collagen type I alpha 1 chain): involved in, IEP PMID:17485223
- Calca (calcitonin-related polypeptide alpha): involved in, IEP PMID:21958434
- Il18bp (interleukin 18 binding protein): involved in, IEP PMID:12684057
- Cfl1 (cofilin 1): involved in, IDA PMID:24760020
- Trpv1 (transient receptor potential cation channel, subfamily V, member 1): involved in, IEP PMID:21958434
- Nfatc1 (nuclear factor of activated T-cells 1): involved in, IEP PMID:23110133
- Fas (Fas cell surface death receptor): involved in, IEP PMID:10678925
- Foxp1 (forkhead box P1): involved in, IEP PMID:26842647
- Ccl5 (C-C motif chemokine ligand 5): involved in, IEP PMID:20663893; ISO
- Xdh (xanthine dehydrogenase): involved in, IEP PMID:12653206
- Dicer1 (dicer 1 ribonuclease III): involved in, IEP PMID:23239824
- Muc2 (mucin 2, oligomeric mucus/gel-forming): involved in, IEP PMID:18507686; ISO
- Hdac1 (histone deacetylase 1): involved in, IEP PMID:20037577
- Entpd2 (ectonucleoside triphosphate diphosphohydrolase 2): involved in, IEP PMID:23990338
- Pck1 (phosphoenolpyruvate carboxykinase 1): involved in, IEP PMID:18335579
- Irf1 (interferon regulatory factor 1): involved in, IDA PMID:16978650
- Ccr1 (C-C motif chemokine receptor 1): involved in, IEP PMID:23110133
- Il6 (interleukin 6): acts upstream of or within, ISO | involved in, IEP PMID:2121800; IEA
- Adamts13 (ADAM metallopeptidase with thrombospondin type 1 motif, 13): involved in, IEP PMID:18433458
- Apob (apolipoprotein B): involved in, IEP PMID:17405916
- Dcstamp (dendrocyte expressed seven transmembrane protein): involved in, IEP PMID:23110133; ISO
- Reg3b (regenerating family member 3 beta): involved in, IEP PMID:10982776
- Pck2 (phosphoenolpyruvate carboxykinase 2 (mitochondrial)): involved in, IEP PMID:19268478
- Lcn2 (lipocalin 2): involved in, IEP PMID:19329498; IEP PMID:22249220
- Nos3 (nitric oxide synthase 3): involved in, IEP PMID:22566503
- Csf1r (colony stimulating factor 1 receptor): involved in, IEP PMID:23110133
- Calcr (calcitonin receptor): involved in, IEP PMID:23110133
- Abcb1a (ATP binding cassette subfamily B member 1A): involved in, IEP PMID:20300455
- Bcl2l1 (Bcl2-like 1): involved in, IEP PMID:21937453
- Akap12 (A-kinase anchoring protein 12): involved in, IEP PMID:20454828
- Prpf8 (pre-mRNA processing factor 8): involved in, IDA PMID:1345341
- Dbn1 (drebrin 1): involved in, IDA PMID:22319661
- Kcnj11 (potassium inwardly-rectifying channel, subfamily J, member 11): involved in, IEP PMID:19460779
- Wdr35 (WD repeat domain 35): involved in, IMP PMID:20193664
- Hdac4 (histone deacetylase 4): involved in, IEP PMID:22389387
- Ass1 (argininosuccinate synthase 1): involved in, IEP PMID:11072090; IEP PMID:12589771
- Nfe2l2 (NFE2 like bZIP transcription factor 2): involved in, IEP PMID:29373037; IEA; ISO
- Postn (periostin): involved in, IEP PMID:20458732
- Edn1 (endothelin 1): involved in, IEP PMID:20512083
- Adgre1 (adhesion G protein-coupled receptor E1): involved in, IEP PMID:23110133
- Icam1 (intercellular adhesion molecule 1): involved in, IEP PMID:15087287
- Sgms1 (sphingomyelin synthase 1): involved in, IEP PMID:12353928
- Ccn1 (cellular communication network factor 1): involved in, IEP PMID:15117851
- Zc3h12a (zinc finger CCCH type containing 12A): involved in, ISS; IEA; ISO
- Kat2a (lysine acetyltransferase 2A): involved in, IEP PMID:20130956
- Entpd1 (ectonucleoside triphosphate diphosphohydrolase 1): involved in, IEP PMID:23990338
- Il18 (interleukin 18): involved in, IEP PMID:18547159
- Abcb1b (ATP-binding cassette, sub-family B member 1B): involved in, IEP PMID:19088456
- Bdnf (brain-derived neurotrophic factor): involved in, IEP PMID:21958434
- Cx3cl1 (C-X3-C motif chemokine ligand 1): involved in, IDA (occurs in aortic smooth muscle cell; causally upstream of positive regulation of fractalkine production) PMID:12729461
- Rela (RELA proto-oncogene, NF-kB subunit): involved in, IDA PMID:15980038; ISO
- Ptgis (prostaglandin I2 synthase): involved in, IEP PMID:14629650
- Mir28 (microRNA 28): involved in, IEP PMID:29373037
- Actr3 (actin related protein 3): involved in, IDA PMID:22319661
- Cldn1 (claudin 1): involved in, IEP PMID:21748286
- Ocln (occludin): involved in, IEP PMID:21748286
- Mmp1 (matrix metallopeptidase 1): involved in, IEP PMID:22410640
- Thbs1 (thrombospondin 1): involved in, IEP PMID:15831915
- Chi3l1 (chitinase 3 like 1): involved in, IEP PMID:16234240
- Ppargc1a (PPARG coactivator 1 alpha): involved in, IEP PMID:22343369
- Gfer (growth factor, augmenter of liver regeneration): involved in, IEP PMID:23073658
- Cd40 (CD40 molecule): involved in, IEP PMID:10403401
- Cyba (cytochrome b-245 alpha chain): involved in, IEP PMID:9445395
- Cd40lg (CD40 ligand): involved in, IEP PMID:26095681
- Nfkb1 (nuclear factor kappa B subunit 1): acts upstream of or within, ISO | involved in, IDA PMID:18625500; IEP PMID:9718198; IEA
- Mir34a (microRNA 34a): involved in, IEP PMID:29373037
- Cyp11a1 (cytochrome P450, family 11, subfamily a, polypeptide 1): involved in, IEP PMID:9397943
- Slc11a2 (solute carrier family 11 member 2): involved in, IEP PMID:16221503
- Mir27a (microRNA 27a): involved in, IEP PMID:29373037
- Col2a1 (collagen type II alpha 1 chain): involved in, IEP PMID:19144181
- Ctsk (cathepsin K): involved in, IEP PMID:23110133
- Camp (cathelicidin antimicrobial peptide): involved in, IEP PMID:19879657
- Mapk9 (mitogen-activated protein kinase 9): involved in, IEP PMID:9475517
- Ccl2 (C-C motif chemokine ligand 2): involved in, IEP PMID:14512159; IEA; ISO
- Map3k7 (mitogen activated protein kinase kinase kinase 7): involved in, IDA PMID:20659889
- Cx3cr1 (C-X3-C motif chemokine receptor 1): involved in, IMP (occurs in aortic smooth muscle cell; causally upstream of positive regulation of fractalkine production) PMID:12729461
- Daxx (death-domain associated protein): involved in, IEP PMID:21572393
- Nos2 (nitric oxide synthase 2): involved in, IEP PMID:21965676
- Ntrk2 (neurotrophic receptor tyrosine kinase 2): involved in, IEP PMID:21958434
- Vcam1 (vascular cell adhesion molecule 1): involved in, IEP PMID:15980038; IEP PMID:23035855
- Ccr5 (C-C motif chemokine receptor 5): involved in, IEP PMID:23110133
- Map3k5 (mitogen-activated protein kinase kinase kinase 5): involved in, IEP PMID:20716917
- Slk (STE20-like kinase): involved in, IEP PMID:21572393
- Asl (argininosuccinate lyase): involved in, IEP PMID:11072090
- Klf2 (KLF transcription factor 2): involved in, IEP PMID:18406357
- Mmp9 (matrix metallopeptidase 9): involved in, IEP PMID:22410640
- Tnfrsf1b (TNF receptor superfamily member 1B): involved in, IEP PMID:11324713
- Cyp1b1 (cytochrome P450, family 1, subfamily b, polypeptide 1): involved in, IEP PMID:10403529

Genes annotated directly: involved in, ISO (29):
Pid1, Hyal1, Fcar, Hyal3, Tank, Gbp1, Muc19, Ccl3, Sfrp1, Brca1, Gbp3, Cactin, Adamts7, Arhgef2, Acod1, Sirt1, Gata3, Mir30c2, Mir20b, Ybx3, Mir31, Bag4, Hyal2, Npnt, Mir30c1,
Cripto, Gbp2, Tradd, Nkx3-1

Genes annotated directly: involved in, IEA; ISO (15):
Adamts12 Ankrd1 Chuk Erbin Gba1 Gbp4 Gsdme Has2 Inpp5k Ocstamp Pycard Ripk1 Smpd4 Tnfrsf21 Zfp36l2

Genes annotated directly: acts upstream of or within, ISO (25):
- Akt1 (AKT serine/threonine kinase 1)
- Birc2 (baculoviral IAP repeat-containing 2)
- Fabp4 (fatty acid binding protein 4)
- Gpd1 (glycerol-3-phosphate dehydrogenase 1)
- Mapk1 (mitogen activated protein kinase 1)
- Mapk14 (mitogen activated protein kinase 14)
- Mapk3 (mitogen activated protein kinase 3)
- Mir101-2 (microRNA 101-2)
- Mir103a1 (microRNA 103a-1)
- Mir103a2 (microRNA 103a-2)
- Mir125b1 (microRNA 125b-1)
- Mir125b2 (microRNA 125b-2)
- Mir143 (microRNA 143)
- Mir146b (microRNA 146b)
- Mir148a (microRNA 148a)
- Mir221 (microRNA 221)
- Mir222 (microRNA 222)
- Mir331 (microRNA 331)
- Mir494 (microRNA 494)
- Myod1 (myogenic differentiation 1)
- Myog (myogenin)
- Nfkbia (NFKB inhibitor alpha)
- Rora (RAR-related orphan receptor A)
- Slc2a4 (solute carrier family 2 member 4)
- Smpd3 (sphingomyelin phosphodiesterase 3)

Genes annotated directly: involved in, ISS; ISO (10):
Nr1d1, Zfp36l1, Crhbp, Asah1, Gper1, Zfand6, Zfp36, Cib1, Ikbkb, Dab2ip

Further genes annotated to more specific terms (43):
- Aim2 (absent in melanoma 2)
- Eda2r (ectodysplasin A2 receptor)
- Traf3ip2 (Traf3 interacting protein 2)
- Nr2c2 (nuclear receptor subfamily 2, group C, member 2)
- Ptk2b (protein tyrosine kinase 2 beta)
- Eif5a (eukaryotic translation initiation factor 5A)
- Commd7 (COMM domain containing 7)
- Adam17 (ADAM metallopeptidase domain 17)
- Tnfrsf13c (TNF receptor superfamily member 13C)
- Stat1 (signal transducer and activator of transcription 1)
- Txndc17 (thioredoxin domain containing 17)
- Tnfrsf11a (TNF receptor superfamily member 11A)
- Tnfrsf18 (TNF receptor superfamily member 18)
- Tnfsf18 (TNF superfamily member 18)
- Tnfrsf1a (TNF receptor superfamily member 1A)
- Traf5 (TNF receptor-associated factor 5)
- Traf1 (TNF receptor-associated factor 1)
- Lims1 (LIM zinc finger domain containing 1)
- Traf2 (Tnf receptor-associated factor 2)
- Nsmaf (neutral sphingomyelinase activation associated factor)
- Krt8 (keratin 8)
- Stat4 (signal transducer and activator of transcription 4)
- Cd70 (Cd70 molecule)
- St18 (ST18 C2H2C-type zinc finger transcription factor)
- Tnf (tumor necrosis factor)
- Rraga (Ras-related GTP binding A)
- Actn4 (actinin alpha 4)
- Jak2 (Janus kinase 2)
- Card14 (caspase recruitment domain family, member 14)
- Ilk (integrin-linked kinase)
- Tifa (TRAF-interacting protein with forkhead-associated domain)
- Foxo3 (forkhead box O3)
- Tp53 (tumor protein p53)
- Traf6 (TNF receptor associated factor 6)
- Umod (uromodulin)
- Tmsb4x (thymosin beta 4, X-linked)
- Plvap (plasmalemma vesicle associated protein)
- Snx29 (sorting nexin 29)
- Tnfrsf4 (TNF receptor superfamily member 4)
- Krt18 (keratin 18)
- Traf3 (Tnf receptor-associated factor 3)
- Tnfsf13b (TNF superfamily member 13b)
- Tnfsf11 (TNF superfamily member 11)
